Disease: isolated microphthalmia 5
Species: Rattus norvegicus
Database: Rat Genome Database disease ontology annotations
Description: An isolated microphthalmia characterized by autosomal recessive inheritance of posterior microphthalmia, hypermetropia, night blindness, decreased visual acuity, reduced macular reflex, scleral thickening, impared rod and cone responses on ERG, foveoschisis and in some patients retinal pigment epithelium atrophy, arteriolar attenuation, angle-closure glaucoma and optic disc drusen that has material basis in homozygous or compound heterozygous mutation in the MFRP gene on chromosome 11q23.
Identifier: DOID:0060837
Synonyms: MCOP5; microphthalmia-retinitis pigmentosa-foveoschisis-optic disc drusen syndrome; posterior microphthalmia with retinitis pigmentosa, foveoschisis and optic disc drusen
Parent terms: is a autosomal recessive disease; is a isolated microphthalmia; is a retinitis pigmentosa; is a optic disk drusen
Evidence codes: ISO sequence orthology

Genes annotated directly (2):
- C1qtnf5 (C1q and TNF related 5): ISO from ClinVar PMID:21670352
- Mfrp (membrane frizzled-related protein): ISO from OMIM; ISO PMID:19753314
